endothelial cell chemotaxis
Homo sapiens, miEAA, miRPathDB GO Biological process mature

microRNAs (12):
- hsa-miR-1-5p
- hsa-miR-101-3p
- hsa-miR-133b
- hsa-miR-140-5p
- hsa-miR-144-3p
- hsa-miR-198
- hsa-miR-199a-3p
- hsa-miR-200b-3p
- hsa-miR-200c-3p
- hsa-miR-206
- hsa-miR-296-5p
- hsa-miR-410-3p
